Cyclic GMP
Homo sapiens, Harmonizome dataset CTD Gene-Chemical Interactions

Link: http://ctdbase.org/detail.go?type=chem&acc=D006152
Set type: chemical
Association: gene-chemical associations by manual literature curation
Measurement: association by literature curation

Genes (32):
- AKT1 (AKT serine/threonine kinase 1)
- BDKRB2 (bradykinin receptor B2)
- PTPN12 (protein tyrosine phosphatase non-receptor type 12)
- IL1B (interleukin 1 beta)
- BDKRB1 (bradykinin receptor B1)
- AGT (angiotensinogen)
- MAPK8 (mitogen-activated protein kinase 8)
- CCT7 (chaperonin containing TCP1 subunit 7)
- NPPC (natriuretic peptide C)
- MAP2K2 (mitogen-activated protein kinase kinase 2)
- POMC (proopiomelanocortin)
- PDE1A (phosphodiesterase 1A)
- MAP2K1 (mitogen-activated protein kinase kinase 1)
- VIM (vimentin)
- TNF (tumor necrosis factor)
- GUCY1A1 (guanylate cyclase 1 soluble subunit alpha 1)
- XDH (xanthine dehydrogenase)
- CASP3 (caspase 3)
- EDN1 (endothelin 1)
- GNRH1 (gonadotropin releasing hormone 1)
- EDN3 (endothelin 3)
- NOS3 (nitric oxide synthase 3)
- AGTR2 (angiotensin II receptor type 2)
- PDE5A (phosphodiesterase 5A)
- NPPA (natriuretic peptide A)
- ALDH2 (aldehyde dehydrogenase 2 family member)
- PDE11A (phosphodiesterase 11A)
- PDE10A (phosphodiesterase 10A)
- STK11 (serine/threonine kinase 11)
- ABCC4 (ATP binding cassette subfamily C member 4 (PEL blood group))
- GCH1 (GTP cyclohydrolase 1)
- PDE9A (phosphodiesterase 9A)
